Organism: Homo sapiens
Source: Gene Ontology annotations
Aspect: biological process
Evidence codes: IBA biological aspect of ancestor; IEA electronic annotation; IMP mutant phenotype; TAS traceable author statement

Genes annotated directly (5):
- CDC37 (cell division cycle 37, HSP90 cochaperone): acts upstream of or within, IMP PMID:16280321 | involved in, IBA
- PTPN1 (protein tyrosine phosphatase non-receptor type 1): involved in, TAS; IEA
- PTPN11 (protein tyrosine phosphatase non-receptor type 11): involved in, TAS; IEA
- PTPN2 (protein tyrosine phosphatase non-receptor type 2): involved in, IEA
- PTPN6 (protein tyrosine phosphatase non-receptor type 6): involved in, TAS; IEA

Further genes annotated to more specific terms (36):
STAT2, SMIM30, DCST1, USP29, TRIM6, GIGYF2, USP27X, MUL1, IKBKE, RNF185, RNF220, STING1, TRIM56, MAVS, TRIM41, YTHDF2, USP18, MIR21, RBM47, CACTIN, OAS3, CNOT7, ZBP1, SAMHD1, YTHDF3,
TBK1, OAS1, NLRC5, EIF4E2, UBE2K, FADD, METTL3, ISG15, TTLL12, MMP12, WNT5A

GO term: regulation of type I interferon-mediated signaling pathway
Any process that modulates the rate, frequency or extent of a type I interferon-mediated signaling pathway.
Identifier: GO:0060338
Synonyms: regulation of type I interferon-mediated signalling pathway
Parent terms: is a regulation of cytokine-mediated signaling pathway; is a regulation of innate immune response
Regulates: regulates type I interferon-mediated signaling pathway
Child terms with annotated genes: negative regulation of type I interferon-mediated signaling pathway (21); positive regulation of type I interferon-mediated signaling pathway (18)
